H3K79me2_C2C12_mm9_1 (part 2 of 2)
Mus musculus (genes given as human orthologs), Harmonizome dataset ENCODE Histone Modification Site Profiles

Set type: histone modification site profile
Association: gene-histone modification site profile associations by modification of histone near gene in cell line
Measurement: histone DNA-binding by ChIP-seq

Genes, continued:
NDUFA9, NDUFAB1, NDUFAF1, NDUFAF2, NDUFAF4, NDUFAF6, NDUFAF7, NDUFAF8, NDUFB10, NDUFB11, NDUFB2, NDUFB3, NDUFB4, NDUFB5, NDUFB6, NDUFB7, NDUFB8, NDUFC2, NDUFS1, NDUFS2, NDUFS3, NDUFS4, NDUFS5, NDUFV1, NDUFV2,
NECAP2, NEDD4L, NEK2, NEK6, NELFA, NELFCD, NELFE, NEMF, NET1, NEURL4, NFIC, NFIL3, NFKBIL1, NFKBIZ, NFRKB, NGRN, NHLRC3, NIBAN2, NIF3L1, NIN, NIP7, NIPA2, NISCH, NIT1, NKIRAS1,
NKTR, NLE1, NMD3, NME2, NME7, NMNAT1, NMT1, NMT2, NOA1, NOAZFP, NOC4L, NOL10, NOL11, NOL12, NOL6, NOL7, NOM1, NOP10, NOP14, NOP16, NOP2, NOP56, NOP9, NPAT, NPC2,
NPM3, NPRL3, NQO1, NR1D1, NR1D2, NR2C1, NR2F6, NR3C1, NRBP1, NRDC, NSA2, NSMCE2, NSMCE3, NSMCE4A, NSRP1, NSUN2, NSUN5, NTMT1, NUB1, NUBP1, NUCKS1, NUCLEOLIN, NUDC, NUDCD2, NUDT3,
NUDT4, NUDT5, NUF2, NUFIP1, NUMA1, NUMB, NUP107, NUP133, NUP188, NUP214, NUP35, NUP37, NUP42, NUP43, NUP58, NUP88, NUP93, NUSAP1, NUTF2, NVL, NXF1, NXF3, NXN, NXT1, OAZ1,
OBI1, OCIAD1, ODC1, ODR4, OGFR, OIP5, OLA1, OPA1, OPA3, ORAI2, ORC1, ORC3, ORC5, ORC6, ORMDL2, OSBPL11, OSBPL3, OSER1, OSGEP, OSGIN1, OST4, OSTC, OSTF1, OTUB1, OTUD1,
OTUD6B, OVCA2, OXA1L, OXLD1, OXNAD1, P4HB, PABPN1, PACS2, PACSIN2, PAF1, PAFAH1B2, PAIP2, PAK1, PALB2, PALM2AKAP2, PAM16, PAN3, PANK4, PANX1, PAPOLG, PAPSS1, PARD3, PARK7, PARP2, PARP3,
PARPBP, PARVA, PARVB, PAXIP1, PBDC1, PBK, PCBP1, PCDH18, PCDHGC5, PCED1A, PCGF6, PCID2, PCIF1, PCLAF, PCNA, PCNX4, PCOLCE, PCSK7, PCYT2, PDCD10, PDCD6, PDCD7, PDCL3, PDE12, PDE7A,
PDF, PDGFC, PDHX, PDIA3, PDIA6, PDLIM1, PDLIM7, PDP2, PDPK1, PDPN, PDRG1, PDS5A, PDSS2, PDXDC1, PDZD11, PET100, PET117, PEX1, PEX11B, PEX13, PEX14, PEX19, PEX2, PEX5, PEX6,
PFDN1, PFDN2, PFDN5, PFDN6, PGAM5, PGF, PGGT1B, PGLS, PGP, PGPEP1, PGRMC2, PHAF1, PHB1, PHB2, PHC3, PHF10, PHF14, PHF20, PHF20L1, PHF23, PHF3, PHF7, PHLDA3, PHRF1, PHYKPL,
PI4K2A, PIBF1, PIEZO2, PIGC, PIGF, PIGK, PIGL, PIGN, PIGQ, PIGT, PIGU, PIGW, PIK3C2A, PIK3CB, PIK3R1, PIKFYVE, PIMREG, PIN4, PINLYP, PIP4P1, PIP4P2, PIP5K1A, PITHD1, PITPNM1, PITRM1,
PITX2, PKIG, PKM, PKP2, PLAA, PLAUR, PLCD3, PLEKHA2, PLEKHA4, PLEKHB2, PLEKHF1, PLEKHG2, PLEKHH3, PLEKHJ1, PLEKHM1, PLEKHM2, PLEKHO1, PLEKHO2, PLIN2, PLK3, PLK4, PLP2, PLPBP, PLRG1, PLSCR3,
PMF1, PMM2, PMPCA, PMPCB, PMS2, PNKD, PNN, PNO1, PNPT1, PNRC1, PNRC2, POC1B, POFUT2, POFUT4, POGLUT1, POGLUT2, POLA1, POLA2, POLB, POLD1, POLD2, POLD3, POLDIP2, POLDIP3, POLE,
POLE3, POLE4, POLG, POLG2, POLH, POLK, POLN, POLR1A, POLR1B, POLR1C, POLR1D, POLR1E, POLR1G, POLR1H, POLR1HASP, POLR2B, POLR2C, POLR2D, POLR2E, POLR2F, POLR2G, POLR2H, POLR2I, POLR2J, POLR2K,
POLR2L, POLR3A, POLR3B, POLR3C, POLR3D, POLR3E, POLR3F, POLR3H, POLR3K, POLRMT, POM121, POMGNT1, POMP, POMT2, POP4, POP7, POPDC3, POR, PPA1, PPAN, PPARD, PPHLN1, PPIA, PPIB, PPIC,
PPID, PPIE, PPIF, PPIG, PPIH, PPIL1, PPIL2, PPIL4, PPM1G, PPME1, PPP1R10, PPP1R11, PPP1R14B, PPP1R15A, PPP1R16A, PPP1R18, PPP1R7, PPP2CB, PPP3CA, PPP4R3A, PPP5C, PPP6R3, PPTC7, PPWD1, PRAG1,
PRAMEF8, PRC1, PRCC, PRDM5, PRDX1, PRDX2, PRDX3, PRDX5, PREB, PRELID1, PRIMPOL, PRKAB1, PRKAR2A, PRKAR2B, PRKCSH, PRKDC, PRKRIP1, PRMT1, PRMT2, PRMT3, PRMT5, PRMT6, PRMT7, PRMT9, PRNP,
PRORP, PROSER1, PRPF18, PRPF3, PRPF31, PRPF38A, PRPF39, PRPF40A, PRPF6, PRPSAP1, PRPSAP2, PRR11, PRR13, PRR14L, PRR3, PRRX2, PSAT1, PSENEN, PSMA1, PSMA2, PSMA3, PSMA4, PSMA5, PSMB4, PSMB5,
PSMB6, PSMB7, PSMC1, PSMC2, PSMC4, PSMC5, PSMC6, PSMD11, PSMD13, PSMD2, PSMD4, PSMD5, PSMD8, PSMD9, PSME3IP1, PSMF1, PSMG2, PSMG3, PSMG4, PSPC1, PSPH, PTAR1, PTCD1, PTCD2, PTCD3,
PTDSS1, PTGER4, PTGES2, PTGES3L, PTGR2, PTGR3, PTGS1, PTGS2, PTK2, PTMA, PTMS, PTP4A1, PTPA, PTPMT1, PTPN1, PTPN11, PTPN23, PTPN9, PTPRG, PTPRS, PTRH1, PTRH2, PTTG1, PTTG1IP, PUM3,
PUS10, PUSL1, PVR, PWP1, PWP2, PXMP2, PYCR2, PYCR3, PYGO2, QARS, QPCTL, QSOX1, R3HCC1, R3HDM4, RAB11A, RAB11B, RAB11FIP3, RAB14, RAB18, RAB1B, RAB23, RAB24, RAB2B, RAB30, RAB34,
RAB35, RAB3GAP1, RAB5C, RAB5IF, RAB8A, RAB9A, RABEP1, RABGAP1, RABIF, RABL3, RAC1, RAD1, RAD17, RAD18, RAD21, RAD23A, RAD50, RAD51, RAD51AP1, RAD52, RAD54L2, RAD9A, RAE1, RALB, RAN,
RANBP10, RAP1GDS1, RARG, RARS2, RASSF1, RBFA, RBIS, RBKS, RBM10, RBM12B, RBM17, RBM18, RBM19, RBM22, RBM25, RBM27, RBM3, RBM34, RBM4, RBM45, RBM48, RBM5, RBM7, RBM8A, RBMX2,
RBMXL1, RBSN, RC3H2, RCBTB2, RCC1L, RCCD1, RCE1, RCHY1, RCL1, RCN2, RCOR2, RDH10, RDH13, RDH14, RECQL4, RECQL5, REEP4, RELA, RELCH, RELL2, REM1, RERE, RESF1, RETREG3, REV1,
REXO1, REXO2, REXO4, RFC1, RFC3, RFC4, RFC5, RFNG, RFT1, RFWD3, RFX1, RFX3, RFXAP, RGP1, RGS19, RHBDD1, RHEBL1, RHNO1, RHOA, RHOB, RHOBTB2, RIC1, RIC8A, RIF1, RIMOC1,
RIN1, RINT1, RIOK3, RIOX1, RIPK1, RIPOR1, RITA1, RLIM, RMC1, RMDN3, RMND1, RNASEH1, RNASEK, RNF111, RNF114, RNF115, RNF121, RNF13, RNF138, RNF139, RNF14, RNF151, RNF167, RNF168, RNF181,
RNF185, RNF187, RNF214, RNF216, RNF31, RNF41, RNF7, RNPS1, ROM1, RPA1, RPA2, RPAIN, RPAP3, RPF1, RPF2, RPL10, RPL10A, RPL11, RPL12, RPL13, RPL13A, RPL14, RPL15, RPL17, RPL18,
RPL18A, RPL19, RPL21, RPL22L1, RPL23A, RPL24, RPL26, RPL27, RPL27A, RPL28, RPL29, RPL3, RPL31, RPL32, RPL34, RPL35, RPL35A, RPL36, RPL36A, RPL36AL, RPL37, RPL37A, RPL39, RPL4, RPL41,
RPL5, RPL6, RPL7, RPL7A, RPL7L1, RPL9, RPLP0, RPLP1, RPLP2, RPN2, RPP14, RPP30, RPPH1, RPRD1B, RPRD2, RPS10, RPS11, RPS12, RPS13, RPS15, RPS16, RPS17, RPS18, RPS19, RPS19BP1,
RPS2, RPS20, RPS21, RPS23, RPS24, RPS25, RPS26, RPS27, RPS27A, RPS27L, RPS28, RPS29, RPS3A, RPS4X, RPS5, RPS6, RPS6KA3, RPS6KA4, RPS6KB2, RPS6KC1, RPS7, RPS8, RPS9, RPSA, RPUSD2,
RPUSD4, RRAGA, RRAGC, RRM1, RRM2, RRN3, RRP1, RRP12, RRP36, RRP8, RRP9, RSBN1L, RSL1D1, RSL24D1, RSPRY1, RSRC2, RSU1, RTCB, RTEL1, RTKN, RTN3, RTN4, RTRAF, RUBCN, RUNDC1,
RWDD1, RWDD4, RXRB, RYK, S100A10, S100A11, S100A4, SAAL1, SAC3D1, SACK1E, SACM1L, SAMD1, SAMD4A, SAMHD1, SAMM50, SAP18, SAP30BP, SAP30L, SAPCD2, SAR1B, SARNP, SART1, SASS6, SATB2, SBDS,
SBNO1, SCAF8, SCAMP3, SCAMP4, SCARF2, SCARNA13, SCFD1, SCO1, SCO2, SCRIB, SCX, SCYL2, SCYL3, SDCCAG8, SDE2, SDF4, SDHA, SDHB, SDHC, SDHD, SEC11C, SEC13, SEC16A, SEC22B, SEC23B,
SEC24A, SEC24C, SEC24D, SEC61A2, SECISBP2, SEL1L, SELENOH, SELENOK, SELENOS, SELENOW, SEMA3E, SENP5, SENP8, SEPHS1, SEPTIN7, SERAC1, SERF2, SERINC3, SERINC4, SERP1, SERPINB6, SERPINE1, SERPINF1, SERTAD2, SESN2,
SETD1A, SETDB2, SETX, SF3A1, SF3A2, SF3A3, SF3B2, SF3B3, SF3B4, SF3B5, SF3B6, SFR1, SFSWAP, SFT2D1, SGO1, SGPP1, SH3BP2, SH3BP5L, SHCBP1, SHISA5, SHMT1, SHMT2, SHOC2, SIAH2, SIGMAR1,
SIMC1, SINHCAF, SIPA1L3, SIRAL1, SIRT1, SIRT3, SKA2, SKA3, SKIC2, SKIC3, SKIC8, SKP2, SLC10A7, SLC16A1, SLC18A1, SLC25A10, SLC25A11, SLC25A16, SLC25A25, SLC25A29, SLC25A30, SLC25A33, SLC25A36, SLC25A39, SLC25A4,
SLC25A44, SLC25A46, SLC25A5, SLC25A51, SLC30A5, SLC30A6, SLC30A7, SLC30A9, SLC31A1, SLC35A1, SLC35A3, SLC35A4, SLC35A5, SLC35B1, SLC35B2, SLC35B4, SLC35E2A, SLC35E3, SLC35E4, SLC35F5, SLC35F6, SLC38A10, SLC38A2, SLC38A6, SLC39A13,
SLC39A14, SLC39A7, SLC39A9, SLC3A2, SLC41A2, SLC4A1AP, SLC4A2, SLC4A7, SLC61A1, SLC6A6, SLC71A1, SLC71A2, SLC7A1, SLC7A5, SLC7A6, SLC7A6OS, SLC9A5, SLC9A8, SLC9D1, SLF1, SLF2, SLK, SLTM, SLU7, SLX1B,
SLX4, SLX4IP, SLX9, SMAD2, SMAD7, SMAP1, SMARCA4, SMARCAD1, SMARCC2, SMARCD1, SMARCD2, SMC2, SMC3, SMC5, SMCR8, SMG1, SMG6, SMG8, SMIM12, SMIM15, SMIM7, SMPD4, SMTN, SMU1, SMUG1,
SMYD4, SMYD5, SNAI2, SNAP23, SNAP47, SNAPC1, SNAPC2, SNAPC3, SNAPC4, SNF8, SNHG1, SNHG12, SNHG3, SNHG5, SNHG6, SNHG7, SNHG8, SNHG9, SNIP1, SNORA15, SNORA16A, SNORA17A, SNORA17B, SNORA19, SNORA21,
SNORA24, SNORA26, SNORA28, SNORA2B, SNORA31, SNORA33, SNORA3A, SNORA41, SNORA44, SNORA47, SNORA52, SNORA61, SNORA62, SNORA64, SNORA65, SNORA68, SNORA69, SNORA70, SNORA74A, SNORA78, SNORA7A, SNORA81, SNORD100, SNORD110, SNORD111,
SNORD12, SNORD15A, SNORD15B, SNORD19, SNORD1A, SNORD1B, SNORD2, SNORD22, SNORD32A, SNORD33, SNORD34, SNORD35A, SNORD35B, SNORD37, SNORD38A, SNORD42A, SNORD42B, SNORD43, SNORD45B, SNORD45C, SNORD47, SNORD49A, SNORD49B, SNORD4A, SNORD52,
SNORD53, SNORD55, SNORD58B, SNORD61, SNORD65, SNORD68, SNORD7, SNORD70, SNORD72, SNORD73A, SNORD73B, SNORD82, SNORD83B, SNORD87, SNORD88A, SNORD88C, SNORD92, SNORD93, SNORD95, SNORD96A, SNORD99, SNRNP200, SNRNP27, SNRNP35, SNRNP40,
SNRNP70, SNRPA1, SNRPB2, SNRPC, SNRPD1, SNRPD2, SNRPD3, SNRPE, SNRPF, SNRPG, SNU13, SNW1, SNX1, SNX13, SNX17, SNX19, SNX2, SNX3, SNX4, SNX5, SNX6, SOAT1, SOCS1, SOCS4, SOCS5,
SOCS6, SOCS7, SOD2, SON, SOX9, SPACA6, SPAG5, SPARC, SPART, SPAST, SPATA17, SPATA2, SPC25, SPCS1, SPCS2, SPCS3, SPDL1, SPECC1, SPEN, SPG11, SPG7, SPHK2, SPNS1, SPOUT1, SPP1,
SPPL2B, SPRTN, SPRYD3, SPTLC1, SPTLC2, SPTSSA, SQSTM1, SRBD1, SRD5A1, SREK1IP1, SRF, SRFBP1, SRM, SRP14, SRP19, SRP68, SRP72, SRPRA, SRPRB, SRR, SRRM2, SRRT, SRSF1, SRSF11, SRSF2,
SRSF3, SRSF5, SRSF6, SRXN1, SSBP1, SSBP4, SSNA1, SSR1, SSR2, SSR4, SSRP1, ST13, ST3GAL1, ST3GAL4, ST7L, STAM, STAM2, STARD7, STAT3, STEAP1, STEEP1, STIL, STK16, STK25, STK3,
STK38, STK4, STMN1, STOML2, STON1, STRAP, STRIP1, STRN, STRN3, STT3A, STUB1, STX2, STX5, STXBP4, STXBP5, STYX, SUB1, SUCLA2, SUCO, SUGP1, SUGT1, SUMO1, SUMO3, SUN1, SUN2,
SUPT16H, SUPT3H, SUPT4H1, SUPT5H, SUPT7L, SUPV3L1, SURF1, SURF2, SURF6, SUZ12, SWI5, SWT1, SYDE1, SYMPK, SYNCRIP, SYNJ2, SYNJ2BP, SYS1, SYVN1, SZRD1, SZT2, TACC3, TADA2A, TAF10, TAF12,
TAF2, TAF5, TAF7, TAF9, TAFAZZIN, TAGLN2, TALDO1, TAMM41, TARBP2, TARDBP, TASOR, TASP1, TBC1D10B, TBC1D15, TBC1D22A, TBC1D23, TBC1D31, TBCB, TBCC, TBCCD1, TBCD, TBCE, TBCK, TBL2, TBL3,
TBP, TCF12, TCF25, TCF7L2, TCIM, TCIRG1, TCOF1, TCP1, TCTA, TECPR2, TECR, TEDC1, TENT2, TENT4B, TEPSIN, TERF2IP, TESK2, TET3, TEX261, TEX30, TFAM, TFB2M, TFCP2, TFG, TFIP11,
TFPT, TGDS, TGFB1, TGFB1I1, TGFB3, TGFBR2, TGOLN2, TGS1, THADA, THAP1, THAP11, THAP2, THAP3, THAP4, THAP6, THAP7, THEM6, THOC1, THOC2, THOC3, THOC5, THOC6, THOP1, THUMPD1, THUMPD3,
THYN1, TIA1, TIAL1, TIAM2, TIMCC, TIMM10, TIMM10B, TIMM13, TIMM17A, TIMM22, TIMM44, TIMM50, TIMM8A, TIMM8B, TIMM9, TIMMDC1, TIMP1, TIPIN, TK1, TKT, TLCD1, TLE5, TLK2, TM2D1, TM2D2,
TM9SF1, TM9SF4, TMA16, TMA7, TMBIM1, TMBIM4, TMED2, TMED4, TMED5, TMED7, TMED9, TMEM11, TMEM115, TMEM116, TMEM123, TMEM127, TMEM128, TMEM129, TMEM131, TMEM132A, TMEM138, TMEM14C, TMEM161B, TMEM165, TMEM167A,
TMEM167B, TMEM168, TMEM184B, TMEM184C, TMEM186, TMEM203, TMEM208, TMEM214, TMEM222, TMEM223, TMEM234, TMEM242, TMEM258, TMEM263, TMEM63B, TMEM65, TMEM68, TMEM69, TMEM70, TMEM95, TMEM97, TMPO, TMPPE, TMSB10, TMTC3,
TMX1, TMX2, TNFAIP1, TNFRSF10B, TNFRSF12A, TNFRSF1B, TNK2, TNKS2, TNNC1, TNS2, TOB1, TOB2, TOE1, TOGARAM1, TOLLIP, TOM1L2, TOMM20, TOMM22, TOMM40, TOMM5, TOMM6, TOMM7, TOMM70, TONSL, TOP2B,
TOP3A, TOP3B, TOPBP1, TOR1A, TOR1AIP1, TOR1AIP2, TOX4, TP53BP2, TP53RK, TPCN1, TPGS1, TPGS2, TPI1, TPM4, TPR, TPRA1, TPT1, TRA2B, TRABD, TRAF3, TRAF4, TRAF7, TRAIP, TRAK2, TRAPPC11,
TRAPPC13, TRAPPC3, TRAPPC4, TRIAP1, TRIM11, TRIM16, TRIM3, TRIM33, TRIM37, TRIM44, TRIM46, TRIM47, TRIP10, TRIP13, TRIP6, TRMT1, TRMT11, TRMT112, TRMT1L, TRMT44, TRMT5, TRMT6, TRMT61A, TRNAU1AP, TRNT1,
TROAP, TRPC2, TRPC4AP, TRRAP, TRUB2, TSEN2, TSEN34, TSHZ3, TSLIG3A, TSN, TSNAX, TSNAXIP1, TSPAN4, TSR2, TSR3, TSSC4, TSSK6, TSTD2, TTC1, TTC13, TTC14, TTC16, TTC19, TTC23, TTC33,
TTC39B, TTC4, TTF1, TTI2, TTK, TTL, TTLL11, TTLL5, TTPAL, TTYH2, TUBA1A, TUBA1B, TUBB, TUBB2B, TUBB4B, TUBB6, TUBG1, TUBGCP2, TUBGCP4, TUBGCP5, TUFM, TUSC3, TUT1, TWF1, TWIST2,
TWNK, TXLNA, TXN2, TXNDC11, TXNDC12, TXNDC17, TXNDC5, TXNDC9, TXNL4B, TXNRD2, TYMS, TYW1, TYW2, TYW5, U2AF1, U2AF1L4, U2AF2, UAP1, UBA2, UBA5, UBA52, UBAC1, UBALD1, UBALD2, UBB,
UBC, UBE2C, UBE2D1, UBE2G2, UBE2J2, UBE2L3, UBE2M, UBE2O, UBE2Q1, UBE2R2, UBE2S, UBE2V2, UBE3B, UBE4A, UBE4B, UBIAD1, UBL5, UBLCP1, UBN1, UBOX5, UBQLN2, UBQLN4, UBR5, UBR7, UBTD2,
UBTF, UBXN1, UBXN7, UCK1, UFC1, UFD1, UFM1, UHMK1, UIMC1, UMPS, UNC119B, UNC50, UNK, UPF2, UQCC1, UQCC2, UQCC4, UQCC5, UQCR10, UQCR11, UQCRB, UQCRC1, UQCRFS1, UQCRQ, URB1,
URB2, URGCP, USB1, USF1, USF2, USO1, USP1, USP15, USP16, USP19, USP21, USP30, USP32, USP33, USP38, USP39, USP4, USP48, USP5, USP8, UTP11, UTP15, UTP18, UTP20, UTP23,
UTP3, UTP4, UTP6, UTRN, UVRAG, VAMP2, VAMP3, VANGL1, VASP, VCF1, VCPKMT, VDAC1, VDAC3, VEZT, VGLL4, VIPAS39, VKORC1L1, VMA12, VMA21, VMA22, VMP1, VPS11, VPS13A, VPS13B, VPS16,
VPS18, VPS26A, VPS26B, VPS26C, VPS35, VPS37A, VPS37C, VPS51, VPS52, VPS53, VPS54, VPS72, VTI1A, WAC, WARS1, WASF2, WASHC4, WASHC5, WBP1, WBP11, WBP1L, WDCP, WDFY1, WDHD1, WDPCP,
WDR1, WDR12, WDR18, WDR20, WDR25, WDR27, WDR3, WDR36, WDR43, WDR46, WDR53, WDR55, WDR59, WDR70, WDR74, WDR75, WDR76, WDR83, WHR1, WIPF1, WIPF2, WIPI2, WNK1, WSB1, WTAP,
XAB2, XIST, XPC, XPNPEP1, XPNPEP3, XPO1, XPO4, XPO5, XPO7, XRCC1, XRCC2, XRCC4, XRCC6, XRN1, XRN2, XRRA1, XTBD1, YAE1, YARS2, YBX1, YEATS4, YIPF3, YIPF4, YIPF5, YLPM1,
YOD1, YRDC, YTHDC1, YTHDF3, YWHAE, ZBTB1, ZBTB11, ZBTB14, ZBTB17, ZBTB2, ZBTB26, ZBTB39, ZBTB40, ZBTB44, ZBTB6, ZBTB7B, ZBTB9, ZC2HC1A, ZC3H10, ZC3H12C, ZC3H13, ZC3H3, ZC3H7A, ZC3H7B, ZCCHC10,
ZCCHC4, ZCCHC9, ZCRB1, ZDHHC12, ZDHHC13, ZDHHC16, ZDHHC21, ZDHHC3, ZDHHC6, ZDHHC8, ZFAND2A, ZFAND6, ZFC3H1, ZFHX3, ZFHX4, ZFP36, ZFP36L1, ZFP36L2, ZFP62, ZFPL1, ZFPM2, ZFTA, ZFYVE19, ZGPAT, ZGRF1,
ZKSCAN3, ZMAT2, ZMAT5, ZMIZ1, ZMPSTE24, ZMYM2, ZMYM5, ZMYND19, ZNF106, ZNF142, ZNF143, ZNF148, ZNF175, ZNF18, ZNF213, ZNF236, ZNF250, ZNF260, ZNF266, ZNF280C, ZNF280D, ZNF282, ZNF292, ZNF3, ZNF319,
ZNF32, ZNF322, ZNF335, ZNF382, ZNF397, ZNF408, ZNF426, ZNF428, ZNF436, ZNF451, ZNF48, ZNF496, ZNF511, ZNF512, ZNF516, ZNF519, ZNF565, ZNF574, ZNF606, ZNF613, ZNF638, ZNF644, ZNF646, ZNF665, ZNF672,
ZNF689, ZNF7, ZNF707, ZNF746, ZNF770, ZNF777, ZNF780B, ZNF787, ZNF799, ZNF827, ZNF830, ZNF865, ZNFX1, ZNG1A, ZNHIT2, ZNHIT3, ZNRD2, ZPR1, ZRANB2, ZRSR2, ZSCAN21, ZSCAN25, ZSCAN26, ZSCAN29, ZSWIM1,
ZSWIM3, ZSWIM7, ZUP1, ZW10, ZWILCH, ZXDC, ZZEF1
